Organism: Homo sapiens
Source: Enrichr library Human Gene Atlas
Set type: genes expressed above or below average in a tissue or tissue sample
Resource: http://biogps.org/downloads/

Genes (65):
TRIM43, UCP1, SPOUT1, EEF1D, TULP3, RPL27A, PDE8B, BRK1, ZNF483, NUCKS1, ATP13A4, CNKSR1, SDC2, CAMK2D, SNX1, RAB7A, PAX8, PM20D2, SLC12A8, C1orf53, WDR6, LOC339123, RPL37A, COX5B, ABCA10,
CALR, RPL38, PATZ1, RING1, PPP1R14C, HORMAD1, FAM184A, PLPP3, PBXIP1, PDGFRL, SRRM2, NKX2-1, RPS4X, TG, LOC389827, SCLT1, FSTL5, TPO, ATG14, PCGF2, KLHL14, PEX10, LOC387870, SQSTM1, BMP8A,
CD24, ABHD13, CTSB, TSHR, H2BC5, LOC100133109, ADAMTSL1, CORO6, ATP6V0E1, LOC134466, RER1, KLHL35, MYL4, FAM174B, MRNIP

Set: FetalThyroid
